GO term: 25-hydroxycholecalciferol-23-hydroxylase activity
Species: Gallus gallus
Database: Gene Ontology annotations
Description: Catalysis of the reaction: calcidiol + 2 H+ + O2 + 2 reduced [adrenodoxin] = (23S)-23,25-dihydroxycalciol + H2O + 2 oxidized [adrenodoxin].
Identifier: GO:0062180
Parent terms: is a vitamin D 23-hydroxylase activity
Aspect: molecular function
Evidence codes: IEA electronic annotation

Genes annotated directly (1):
- CYP24A1 (cytochrome P450 family 24 subfamily A member 1): enables, IEA
